Y neuron vGlutYnew1
Drosophila melanogaster, Alliance of Genome Resources curated wild-type expression

Y neuron with arborizations in medulla layers M8, M9 and M10, and layer 1 of both lobula and lobula plate. It is a glutamatergic neuron (Raghu and Borst, 2011).

Identifier: FBbt:00110092
Synonyms: vGlutYnew1
Parent terms: is a Y neuron; is a adult glutamatergic neuron

Genes expressed here (1):
- VGlut (Vesicular glutamate transporter): (adult stage, in situ reporter) PMID:21573163
